Organism: Homo sapiens
Source: GTRD 20.06 (part 1 of 3)
Method: at least one ChIP-seq meta-cluster of the factor in the promoter, -1000 to +100 bp from the transcription start site

Bound genes (6970):
VPS18, KLHL38, ENSG00000257355, MOSPD3, SDCCAG8, MAP3K6, CGRRF1, RANBP10, LINC02029, ZNF572, FAAH, AC090229.1, AC012506.2, RNFT2, TIMP3, APP, TUBA1C, SCARNA2, HMGN5, AKR1A1, NCAPH2, COPS7A, STT3B, SFT2D1, GTF2IP12,
RALGAPA1, SMC1B, DHX34, TGM2, SGSM2, LINC03143, PTPRA, STMN3, GRINA, ERLIN2, AATF, POLR3F, LIN54, TBC1D13, WSB2, PTCD1, GFM1, AMBRA1, MIA3, ENSG00000279306, GTF2IRD1P1, KLHDC10, TRABD, ACKR2, CASTOR3P,
ENSG00000267858, CACNB3, SLC61A1, POLR2H, C10orf88B, XKR4-AS1, RRN3, NKX6-3, MSX1, TMEM70, SH3BP5, SNX29, PDE8A, RB1-DT, FMO5, PIERCE1, IPPK, PRRT2, HMMR, ENSG00000279048, MAFB, ATP7A, IRS1, GAPDH, ZFPL1,
EDC3, S100A14, TMEM214, PSMA3-AS1, NDUFA11, AMOTL2, CDR2, C1S, GOLGA5, SORBS3, APH1A, ENSG00000212127, CFAP97, ENSG00000278952, SLC25A45, BFSP1, TXNDC11, LINC02323, TRIM25, RPL21, WDR75, OSBPL8, RPL23AP7, SERPINA11, MFN2,
TIMM22, RALGPS2, AASDH, FOXJ1, POR, R3HCC1L, TBC1D16, TTC21B, AC104506.1, LAP3, MOCS2-DT, RRAGA, GALNT10, RNU6-645P, ENSG00000260213, ZDHHC9, SMAP1, PSCA, TFAP4, GSTO1, MAP1LC3B, ANKRD17-DT, PFDN5, AL592402.1, UBN1,
ENSG00000250362, AC010654.1, SERPINB8, C8G, VRK1, DCP1A, RAB8A, EPM2A-DT, ENSG00000278077, VARS2, LINC01820, SNORD54, TVP23B, LOC105371062, ENSG00000283563, ATIC, ZPR1, ZNF761, AP003068.3, E2F1, ARID5A, LINC02366, CHPF2, EI24, GGA2,
OSGIN2, ARFGAP1, ENSG00000159239, TIPE1, PBRM1, EXOSC4, MRPL47, EIF4B, PLPP2, TACR1-AS1, IGFBP1, HIBCH, EPB41L5, PPP3CB-AS1, LATS2, CYSTM1, AL645608.1, GLT8D2, ENSG00000271855, RPS4Y1, FABP1, ENSG00000276470, ADAT1, ITGB1BP1, POLR1C,
DST, CPQ, PABIR1, TMEM80, COTL1, PHYKPL, TENT5B, LDLRAD4, AC084781.2, SLC7A5, EXTL2, CATSPERD, TRMT13, ADAP2, ENSG00000263934, MTRF1L, GEMIN2, HLA-A, ACADSB, APPL1, TAF1C, PGP, ZCWPW2, ATF6, SELENOW,
HPF1, RBM6, SRCAP, DLD, SMAD3-AS1, PFDN2, TENT5C-DT, NAPA, PPARD, ENSG00000272822, TRIR, OFD1, ENSG00000261439, NUDT3, GCSH, STX18, TULP3, AC005537.1, NTMT1, C18orf32, CHRNB2, OSBPL9, TMEM45A, SYNJ1, AC022146.2,
ENSG00000255921, NCSTN, RMP24, EXOSC7, GPBP1, MAPK1, COA7, RPN2, SELENOH, CYB5A, UNC13A, AC008750.5, FYTTD1, CFL1, HNF4A, TMEM37, PDPR2P, PCED1A, ENSG00000264404, MXD1, PDGFC, TOR1A, ZER1, SHFL, ARIH1,
AC008440.3, JMJD4, ENSG00000273015, DARS2, FASTKD5, NDUFAF3, FITM1, ENTPD1-AS1, ENSG00000175170, MCU, MYO1C, ELOVL2, LRRC61, SELENOK, TAS1R1, LRCH3, ZDHHC20, SLC24A1, LINC01970, BRPF1, PNPT1, ENSG00000256925, SOX1-OT, ENSG00000227236, SLC13A3,
NBR1, NGFR, NMT1, EMBP1, AIFM2, NUTF2, VAMP4, AC005920.1, AC007881.3, PITPNM3, SNX30-DT, DSP-AS1, CYP3A43, ACSF3, RN7SL382P, AL160313.1, ENSG00000269590, CD302, MRPL52, ENSG00000259774, FOXRED2, ZNF419, ARID5B, STAT1, CTNNBL1,
Z93930.3, LINC01558, PLAA, HAUS5, ZBTB20, PLEKHM1, RPS19, DYNLT2B, SMS, ARID4B, YBX1, THAP7-AS1, AL358933.1, ENSG00000223768, LTBR, HDAC5, AGXT, DYNC2I2, TFEB, ENSG00000176700, C5orf15, MTFMT, LINC01291, ANKEF1, ENSG00000273047,
GLRX5, ENSG00000259943, PGLS-DT, GTF2H1, ZNF839, DNM1, ENSG00000260342, CD55, SEPTIN2, CWF19L2, UPF3A, DIAPH1-AS1, TATDN3, SLU7, UBFD1, ZSCAN16, ENSG00000196605, NR2F1, CST9, SHH, TCIRG1, JADE1, MTDH, CTNS, KMT5A,
SHB, AKIRIN1, NFKBIZ, SESN1, SNHG10, CLTC, ENSG00000235021, ATP5MF-PTCD1, ZFYVE27, RNA5SP237, AL691432.2, ENSG00000234494, ZDHHC13, RNU5A-1, ZSWIM6, ZNHIT1, DNAJC2, AC008443.4, SCGN, ATP6V1C1, FAM117A, METTL25, FGFR4, ENSG00000267395, TIGD4,
NBEAL2, YAP1-DT, UBQLN1-AS1, RUFY1, FBXL17, ENSG00000280277, ZNF684, TTC36-AS1, FNIP2, ENSG00000230641, AQR, ZMIZ2, SPTB, ADSS2, PLEKHA8, AC027601.3, TCAF1, C1QBP, PSMC2, DAB1, LINC01767, TRIM29, ENSG00000256028, ENSG00000236617, FIP1L1,
RCOR3, SLC4A8, LOC124900476, AC124276.1, ADGB-DT, ANXA6, PRKAB2, MED26, ENSG00000244167, LINC01909, ENSG00000267166, ENSG00000225650, NOL9, AL020996.1, SETBP1-DT, FMC1-LUC7L2, GALT, RNVU1-6, SLC9A1, ARHGEF1, LRCH4, NR1D1, RESP18, ITPR1-DT, SCAP,
AC073283.2, RNVU1-15, PACSIN2, C4orf33, ZBBX, CEP95, ENSG00000238287, SDK2, ZNF436, ATG12, RBM39, USP32, PUF60, ENSG00000215447, CDKAL1, RAB11FIP5, FOXN2, PPP4R3A, MTTP, SYCE3, ENSG00000232807, HNRNPR, ATP2A2, SRR, KCTD14,
SAMD15, ENSG00000271119, MTG1, BCKDHB, TMEM175, MYBL2, OSER1-DT, SREK1, RPS15, DHPS, PPARGC1A, FAM86C2P, AC022784.3, ITGB1, MRM2, BLOC1S5, SLC27A2, MRPL54, SMG1P3, ABHD3, SPOUT1, WDR76, ENSG00000232504, ASCC1, SAMD4B,
SCG5, CBX1, ENSG00000273654, KGD4, TERF2, CFAP57, TNKS2-DT, TIGD1, TMEM62, ZNF431, PIGK, EMC3, PEX26, LAMP1, U2SURP, OIP5-AS1, DNAAF5, ENSG00000256377, MORN4, RN7SL525P, DOT1L, AZIN1, AL365356.4, TBX6, APOL1,
MSANTD2-AS1, PGBD1, AL135999.3, COX5B, LOC101927702, ALG6, ENSG00000272086, SLC35D1, PHIP, ENSG00000277511, MYBPC1, ENSG00000272741, CD99P1, RNVU1-31, TAX1BP1, VPS33B-DT, HP, ENSG00000257303, RHNO1, BEND6, UBE2F, RNU1-6P, PIK3CA, IQCK, XXYLT1,
ENSG00000233038, CDK1, MTERF1, AC118553.1, ENSG00000280151, NKAPD1, ITGA6, SLC29A1, ARV1, LPIN1, MEGF9, TTLL5, PPP1R12C, ZNF771, GNPAT, ALAS1, ENSG00000267002, ESRP2, AP001062.2, TUBGCP5, NELFB, ACTG1, VPS36, GAMT, TNIP2,
ENSG00000283321, ENSG00000264300, MTMR2, TMEM82, GNG7, AP3B2, ENSG00000273272, BATF3, AC004156.1, SEPTIN11, AC011445.2, CD8A, TRMT10C, ZNF740, TAF1B, AC017100.1, HINT2, MIR378D2HG, PLEKHO2, TOR1AIP1, USP15, USE1, AP000350.5, ARMC7, DCLRE1B,
SIPA1L1, KDM7A, ENSG00000237945, KLHL25, INO80B-WBP1, ENSG00000274430, ENSG00000260282, ENSG00000200084, LACTB2-AS1, ZNF277, HMGB1, PSTK, AC009720.1, KCTD15, DRG1, VPS33B, OSTM1, AC010319.5, CMAS, SPTLC2, ATAD3B, TNK2, H2BC17, MACF1, SUGP2,
ZNF7, RASIP1, AMBP, USP19, SLC4A2, ENSG00000271380, C6orf47, COX10, ENSG00000233780, PCBD2, AL353708.1, WIPI2, APOA1, AKAP2, MAN1B1, SMPD1, NUDCD2, AKR1C4, PWWP3A, ACY1, UBIAD1, AC134682.1, PDP1, SMAD7, AP3M2,
DUSP6, CDKL4, C7orf25, GORASP2, HTT, PSMD7, S100A2, IFRD1, ARHGEF3, ELL, ZFTRAF1, MYH7B, REEP5, TRPC4AP, DNMT1, EIF4E1B, LINC02980, MIR3928, ATP6V0C, PRMT5-DT, BCL9L, EDEM2, TMEM259, DSTYK, SQSTM1,
SIVA1, ECI1, KIF1B, AC022364.1, KDELR2, CLDN15, ARB2A, SF3B6, ZFP2, NT5M, AP006287.2, BABAM1, ZNF529-AS1, AL137802.2, U2AF2, MYNN, GOLGA7, SRSF2, PABPC1, KPNB1, ENSG00000249740, POGLUT1, ATP6V1G1, CEACAM7, CWC15,
OBSCN-AS1, SLC39A6, AEBP2, FAM47E, LOC105372705, PGAM5, FA2H, NSMCE3, PRRT1B, WWC1, TXNRD2, CEP55, FBXO33, HEXIM2, BCL2L11, ATG10, TMED3, BIRC2, PLK3, GNAS, ASCC3, ENSG00000259699, HDAC4-AS1, AP006621.1, TJP3,
MINDY2-DT, POMZP3, NQO1-DT, PEDS1-UBE2V1, KLF2, UBE2Q2, CPNE3, ENSG00000232546, ENSG00000272162, UBE2Q2P11, KIF2C, LLGL1, INTS13, PRPH, ENSG00000278773, SLC6A12, ACTL6B, DRAM1, ETFBKMT, PIGM, AP003306.1, PLSCR1, PPP6R1, MTFR1L, POLR2C,
MRM3, RAB11B-AS1, GCFC2, ARX, IRF2-DT, ARSK, MILIP, RPS7, CIRBP, IL6ST-DT, ZNF268, TNIP1, C1orf52, MARCKS, ENSG00000259826, NAGK, ENSG00000280671, AL358613.2, DPP3, HSD11B1L, RNF128, CAMSAP1, DRC4, MAPRE2, YPEL3-DT,
H4C16, AL158152.2, ASXL1, E4F1, ZNF394, HNRNPD, ZNRF1, FYCO1, BCL2L1, AC068473.5, MYO9B, MAP3K13, MCTP1, KDM5C, C9orf163, UPP2, FBXL6, IZUMO4, HSPBP1, GDF5, TF, MARCHF4, GASK1B, RALGPS1, AP4E1,
COG3, ZNF582, ESPN, COG1, PRDX1, PSMD13, SCFD1, SUN2, ARF3, HAUS5-DT, SART3, PSMD10, PRXL2C, ENSG00000247199, AC128687.2, ENSG00000267001, TK2, MIR300, RELT, SMARCAD1-DT, BPHL, DDX41, CCDC146, ZNF528-AS1, MIDEAS,
KPNA1, SLC25A19, ENSG00000277072, MIR3154, PLA2G15, TBC1D22B, C11orf91, SC5D, OTUD6B, UBE2G2, PTPRG, LACTB2, SENP3, YWHAB, LRP2BP, STX2, PHLPP1, TCF12, TMEM126A, ATMIN, SOS1, CPEB2, LTBP1, DNTTIP1, NR4A1,
RHOA, MIR7-3HG, RERE, RSAD2, ABHD1, CREB3, SAXO6, ZFAND5, UTP20, SAXO1, TRIB1, KANSL1, AF111167.1, RNF122, TNPO2, PCCB, DDX52, QSER1, USP14, ARPC3, USP20, BMS1, B3GLCT, LOC388282, ENSG00000271616,
KAT6A, ZBTB38, CASKIN1, NOL11, ENSG00000234571, MARCHF10, KMT2A, ZNF484, CPN2, ENSG00000185168, TMBIM6, SLC40A1, HNRNPUL2, SNHG5, U91324.1, UTP23, HDGF, WRAP53, BUD13-DT, RNASE2, RHBDF1, PELP1-DT, ARHGAP24, AXIN2, PHAF1,
AEN, IFT46, CYB561A3, MTHFD2L, GAN, IFI6, ANAPC7, ETF1, PPP2R5B, TK1, AC125613.1, AGBL5-AS1, CDC42EP4, SERAC1, NPC2, PCCA, IER5L, SEC14L1, RBM23, MITD1, ENSG00000251026, ZFP69B, GSDME, TMEM263-DT, TNPO1,
WDR44, ACOT8, WASHC2C, SLC33A1, AP002761.2, THAP11, PRR7, UCHL5, TSNAX-DT, LNP1, HADHB, ENSG00000283352, TAF9B, GPATCH2, ENSG00000271099, AKT2, UBE4A, MAD2L2, SLC7A11, SLC35A5, LPGAT1, FLOT1, NAGPA, MAP3K10, TEFM,
CAB39, GSTCD, LIMS1, SAFB2, INPP5F, TIMM50, CUX1, CRYBG3, POT1, OGFOD2, ENSG00000228432, LRRCC1, AP001107.3, ENSG00000258504, TRNAU1AP, TEAD2, PROSER2-AS1, DR1, RNY4P10, SNORD58B, ITFG2-AS1, PRELID3A, CBL, ENSG00000269921, AC004803.1,
SPDL1, SYNE4, ZNF165, NR4A3, ENSG00000272721, ALDH3B1, ANXA11, JOSD2, OSBPL10, SUB1, SYMPK, RAI14, EIF4ENIF1, HDAC2, SMG1P1, ENSG00000227589, OBSL1, ENSG00000251131, SLC25A25, POLD2, ERICH6, NDRG1, ZNG1E, ENSG00000257433, C2CD2L,
CCDC92B, FRG1, ENSG00000274259, ATXN2L, POMP, ZNF581, INHA, ENSG00000176912, SLC38A4, IGDCC3, BARHL1, ADGRA3, ZNF668, JUND, SARAF, MRPL16, COPS4, G6PD, BRF2, MED28-DT, HSPA1B, ENSG00000267036, KANK1, BTF3L4, LLPH,
BCORL1, MIR4999, CPNE1, GDPGP1, ENSG00000262660, RCC2-AS1, SMAD5, ENSG00000213999, GLO1, SNX1, ZNF892, AC134349.1, CCNL1, MIR9-3HG, COPS6, MAGOH-DT, ENSG00000154874, NSMCE4A, RGS9, AC245014.3, AHCYL1, SNX25, GPR160, ASL, BUB1B,
AC092807.3, ZFP90, LINC01101, AL138966.2, EPHX1, IMPA1, DIXDC1, SEC31A, LOC101929408, LINC02093, CNBD2, CST3, LOC124905119, LAS1L, MIR132, DCBLD2, SSBP4, TMED5, ACACA, GMFB, BDNF-AS, ZNF775, GPR39, PON2, EPB41L4B,
DDX11L2, ATXN1, CGGBP1, TRIM27, PLXNB1, CCNI, LOC100507250, BTBD7, KCNC3, ENSG00000260493, SEC23IP, THAP9, RPL34-DT, MAP2K5-DT, TMEM79, ID2-AS1, CSRP1, AC073314.1, WDR26, GNL1, CHSY1, GPBP1L1, CEMP1, FAHD1, NKIRAS2,
B4GALT6, NPHP3, ENSG00000253552, RPP40, SLC39A8, HECTD1, ZNF451, MIEN1, NFYA, FCF1, HPS1, AC009961.1, ABHD16A, UBA52, H2AC7, CDKN3, PRPF31, GSR, PRMT6, FOS, AC068418.1, TM7SF3, INCA1, TBC1D15, SEPTIN9,
GIT1, C9orf85, ZG16B, CCNC, CDIPT, RHOT1, CLTA, RTEL1, PITX3, SESN2, PLIN2, NOVA1, AC244453.2, SIRT1, LZIC, SYNCRIP, HSPA9, ADAT2, DIAPH1, TNFRSF8, VASP, DAZAP1, IGF2R, G6PC3, AL117378.2,
MIR574, P3H2, HACL2, CRHR1, TVP23C, SEMA4B, ZNF655, C11orf68, CDK5RAP3, ENSG00000265008, SUDS3, H3C12, CDCA5, FBLN1, GLUD1P2, ENSG00000223745, HERPUD1, ATG14, PNPLA7, ARL4D, ATRAID, CNIH2, NUDT18, NCAPG, CDYL-AS1,
MASP1, RPLP2, FRG1CP, PTEN, ADNP2, SYT1, UBTF, CDKN1B, FUCA1, BDH1, SSBP1, PINX1, NMNAT1, CSK, IKBKG, ZNRF2, CYBC1, PATZ1, DPY19L1, RPL21P42, DBR1, DDX54, ENSG00000267322, HAUS8, SIX5,
CREBRF, ADAMTSL4, AC012313.9, MIR3142HG, VPS52, AC083843.2, GDAP1, ENSG00000240429, RNU6-883P, TRAIP, STAMBP, EIF4A2, AC008443.3, SLC38A2, BNIP3, LINC02709, AC069185.1, CHFR, GPHRB, EXTL3, PKP4, CPB2, C6orf52, C2CD3, GRK3,
ENSG00000264057, PELI3, GRIN2C, MAP2K1, SLC25A28, LOC101927687, AL136301.1, USP47, STK24, ABTB3, RPSAP31, TAF15, TBC1D14, FGG, TAOK2, LANCL1, TMA16, GTF2F2, ACE2, SRC, CXXC1, FAM237A, ENSG00000282206, SOWAHD, GLI4,
RNF14, SAP30L, CELF3, KIF20A, TMC8, ZNF276, ZNF232, CMPK2, SPECC1-DT, MED9, ACSS1, METTL2B, ZFAND1, TFAM, ENSG00000255234, NES, CHMP2A, DCAF16, PTPN6, PIGBOS1, ANKAR, SSNA1, ZFP41, DOP1A, FBXO4,
CLDN23, SLC71A2, WDR54, PDGFRB, ENSG00000260338, ENSG00000254348, SORD2P, RPS25, HSPA5, TSPAN4, TIMM23B, NIPBL, ENSG00000259353, PDHB, SLC25A20, C18orf54, SPACA9, LIME1, RUBCN, TTC9C, NDUFV1-DT, WDTC1, LPIN2, SSH3, REX1BD,
ADAMTS17, GCC2, EBAG9, BANP, RACGAP1, SCG2, TXNDC5, CIB2, MSL2, TRAPPC12, FOSB, ENSG00000234690, ENSG00000254610, ENSG00000245552, ZNF669, MIR4754, LHX4, B3GALT9, AC080013.5, ASAP2, PLOD1, PPP2R1A, FOXN3-AS1, C4orf46, ARRDC2,
PINK1, G2E3, PITPNA, LOC102723834, PPP1R9B, NEDD8-MDP1, TRAPPC11, FKBP14, INTS14, TMEM260, ETNK1, PRXL2A, NECTIN2, ST6GALNAC6, AC243585.2, ENSG00000276784, ENSG00000265257, NUCKS1, SLC4A7, ATP13A4, ENSG00000228327, SYAP1, SEMA4C, TMEM69, MIRLET7I,
RNGTT, GORAB, ZNF143-AS1, WWC3, ENSG00000259867, ITGAL, MICOS13, PPP1R14B, LINC02028, TCERG1, ACTB, MRPS28, ZNF799, CSNK1G2, TMEM14B, GK5, SLC25A13, MINCR, HNMT, SEC22A, ELOVL3, AKAP10, HMGN3, ZFTA, UBL5,
TCEA1, RAD23B, RASA1, MATN3, MCMBP, AP000781.1, EBLN3P, IQGAP3, UBL7-DT, IL5, SMARCE1, NUDC, MIR4519, EXOSC3, EEF1D, JAK3, TCEA2, CENPQ, LRIG3, CABLES2, AHDC1, LMF2, ACSL1, RNF7, MIR148A,
LOC105369167, SFR1, RFX1, GYG1, CSRP1-AS1, CHRAC1, CASP2, ATP5MG, GSDMD, CA8, MIR4757, SVOP, KLF2-DT, THBS3-AS1, RALGDS, TOR1B, TMEM230, KCNH6, VPS13B, DNAJC11, ZNF483, ZC3H10, NKD1, AHRR, EPS8,
PIM2, ANAPC13, NEK2-DT, MED1, AC005280.1, SNAPC3, PCBP1-AS1, NUDT4, MTUS1, ZNF594, TM4SF19-AS1, MYCN, RRM2, RNU5E-4P, WFDC2, ENSG00000236255, SMAD2, ENSG00000176933, PRICKLE3, FUNDC2, RBM42, LOC100505985, KEAP1, GORAB-AS1, C14orf93,
COPG2, ATG16L1, RCN1, MARS1, SLC41A3-AS1, DYNLT2, HEXA-AS1, FAM91A1, IQGAP2, ENSG00000254732, SPG11, MALAT1, HDAC1, RNF103-CHMP3, AC084871.1, AC111182.1, LINC01586, TMEM250, FITM2, ENSG00000164053, AAMP, RBPJ, MIF4GD, SYNGAP1, OAS3,
WASL-DT, TEX9, MHENCR, TENT5C, KCNC1, ZNF580, PIDD1, DRC12, PPM1N, COQ10A, UXS1, TNFAIP8, PSD3, RARS1, ENSG00000282804, TSC22D2, L3MBTL1, SLC39A3, TSFM, ZNF473, C2CD4A, RMND5B, CKAP5, EXOG, NPPA-AS1,
PRPF40B, CRELD1, RECQL5, LIG4, STK4-DT, NET1, MIXL1, CYP4V2, AC108868.2, AC145207.7, FBXL16, RPL11, LIN28B-AS1, PUS10, EXOSC5, CHCHD3, ZNF773, MEMO1, CXCL17, PIK3R2, PTPN14, ACSL3, RNF103, HRG, PYGL,
CIAO2B, FAM107B, HIF1AN, PPM1A, AL390294.1, ATP1A1-AS1, MCM10, NPM1, DHFR2, UBE2B, LEMD3, CABP1-DT, IQCE, AC254633.1, UFL1, WASL, TMEM39B, ARL8B, ZEB1, ALKBH3, USP34-DT, MAP2K5, PTP4A1, ARF4, BCKDK,
SPIDR, WDR38, DNLZ, C6orf89, LCMT1-AS1, AIP, NOM1, PIGA, GOLM2, ANKRD40, NUP107, PTPA, U2SURP-AS1, AC024267.6, ADGRB3, PHTF1, KBTBD4, CAMK2N1, GRIK4, ENSG00000260702, ENSG00000213204, ENSG00000243243, AC009118.2, EIF3G, RBM28,
ATP5MK, BICD2, TRMT11, FBXL12, RNU4ATAC, CAMLG, PRXL2B, SLC38A9, TDRKH-AS1, RN7SKP130, NAXE, MAGI1-IT1, DUSP5, C17orf58, F8, CHERP, FH, LZTR1, ENSG00000275294, AC138932.2, CAGE1, TTC3, CERS2, RN7SL1, MFF-DT,
LDLR, ABCA3, DPP9, SRP72P2, LONRF1, LINC01159, ATP1B1, ENOX2, SLC13A5, IL1RN, TAF10, RPL27, ZSWIM3, RP9, MAN1A1, ENSG00000263293, RSPH3, CHCHD7, MXD4, AKAP9, SPATA17, ENSG00000262294, RAD51C, MMS22L, ZNF491,
CNIH1, AP003119.3, ARHGAP31-AS1, AL360012.1, SLC25A10, VCF1, PRH1, AARS2, RNU5B-1, AL133396.2, SMG8, RAD9A, CENPP, MCM8-AS1, SDHAP3, ENSG00000259164, DIP2A, PTAR1, DENND6A-DT, PFDN4, UTS2B, HEXB, CCDC91, LMNTD2, KLHDC2,
ENSG00000273432, ENSG00000237436, ENSG00000262099, ABITRAM, NID1, ENSG00000268858, PRMT2IP, PPEF1, MED13, ENSG00000257155, AGPAT5, SFSWAP, NSUN6, CPPED1, SLC37A2, APLP2, YTHDF1, TSR1, RBAK, ZNF28, RBM22, MAPKAPK3, PEBP1, TEN1-CDK3, AL354813.1,
RARA, CYRIB, RPL23AP21, MAMDC2, ACAA2, SNORA13, CBX2, GTSE1-DT, HDAC8, ENSG00000226864, PCYT1A, ENSG00000228274, CABLES1, PSMB7, PPM1M, TMEM131, CKAP2L, LINC00680, DAZAP2, AP003396.3, AC136698.1, ADHFE1, TTPAL, Y_RNA, GPHRA,
NECAB3, LOC729732, POGZ, ENSG00000255966, TRIM15, TSPAN9, PIBF1, GMPR2, MOSPD2, DHRS11, ZCCHC7, XPNPEP1, FBXW9, ZNF350, PPAN, MASP2, PATL1-DT, FCHSD2, KIF1C, ENSG00000258101, RPS14, MIR3178, TMEM44, DEPDC7, HSD17B11,
SYN3, DMTF1-AS1, FSD1, MARCHF3, TMEM179B, NOL6, THOC5, CDK19, RN7SL736P, KATNBL1, EIF3H, VMAC, PLPBP, RBBP6, WHRN, TUBA3FP, STC2, AL592494.2, RANBP3-DT, ENSG00000236519, AC068724.1, MORN1, ENSG00000203497, CORO2A, TAF12,
LOC100996437, ESYT2, NLRC5, ZNF654, ENSG00000236816, SCML2, ENSG00000278966, LONRF3, XPO6, ATF3, ENSG00000257818, COX19, CRACR2B, KBTBD7, CBX8, FNBP1L, BAZ2A, MAGOH, LRP12, YIPF1, CCDC97, METTL21A, NUP35, SMIM2-AS1, FBXL20,
FAM43A, PRR5, KDM5D, USP21, MYH9-DT, EIF6, MAEA, ASAH2B, SRXN1, ITPRIPL2, ENSG00000259467, POGK, NME1, SPMIP4, ENSG00000244513, RESF1, HNF4A-AS1, CFAP410, C19orf53, RPL29, LIPT1, HSF4, ENSG00000255508, MAPT, DDB2,
DUS1L, FKBP4, MINK1, NCBP2, DYNLRB2, ENSG00000245281, CENPS-CORT, L3MBTL2, SEL1L, NUP50-DT, ZNF211, KPNA3, ANKRD2, ANP32A, GGACT, TMEM186, TRMT61A, GLYCTK, LRRC28, CNTRL, MIR4512, CPLANE2, ENSG00000261147, POLDIP3, TRIM4,
IL11RA, TSTD2, LINC03064, ENSG00000272104, TMEM181, DNAJB12, ENSG00000233492, CCDC106, NDUFS6, DENND4A, ID1, UBOX5, USP4, SNAP25-AS1, MIR3678, C5, RAB40B, MFSD11, UCHL3, CDRT15P3, ZZZ3, STARD4, GABARAPL1, BBOX1, VSIG10,
ZNF189, ADAMTSL2, TOLLIP, RUMY1, SLC30A5, C1orf159, DDX23, CHCT1, ARL5B, SPEF2, TPM4, GNE, ENSG00000275395, NPHP3-ACAD11, ATF5, RNF168, CLIC4, ENSG00000264538, RAB3IP-DT, ENSG00000248740, VCP, WDR93, ENSG00000167807, C1orf167, SLC2A10,
MAN2C1, LOC124909425, TNFAIP3, SMC4, AURKAIP1, PPP6R3, TRIM56, DDX11L10, FAM186A, LINC01091, MXRA7, COLCA1, PRPF6, NUP37, EPC1-AS1, TPM3, MPST, CHGB, POFUT2, ENSG00000260281, EMG1-1, HS3ST2, OCRL, SMG5, UBR7,
ORAI3, UBE2R2, ZNF140, SEPTIN7P9, PCGF1, RNA5SP146, PURPL, MOCS1, TTC33, MACROD2, AC120024.1, CNOT2, NRSN2, BCKDHA, ARL17A, TNFRSF10D, UBASH3B, SPA17, CSTF3, ENSG00000273674, KAT5, POU2AF3, ACVR2A, DEPP1, ITGA3,
NR1H3, VIRMA-DT, LOC105370947, PIGH, KANK2, SMIM12, MARCHF6, CDK12, AL365295.1, TTI1, MIR6821, ENSG00000278200, UGT2B4, WDR53, MTERF3, ENSG00000260657, TUBGCP6, JPX, ENSG00000196826, KDM3B, CHDH, SLC26A11, UBE2V1, TRIM47, ENSG00000172014,
BNIP2, LMBR1, ENSG00000262633, ENSG00000254842, TCTN1, QARS1, ENSG00000260927, BCL7C, STAM2, CA5A, CHD2, KMT2C, SPAG4, GUF1, FDFT1, UBE2M, ABCC2, FABP5, CAPN7, PROSER1, SFRP4, LINC01549, VWC2L, ABCA17P, ACTA2,
MIR4453HG, GNAQ, USP2-AS1, NEMF, FOXA1, TMEM255A, SNCB, ITGB5, THAP7, RETREG2, FBXW7, RASSF4, SIAE, COQ5, VPS37B, SLC4A8-AS1, RHBG, GRIA2, MAFK, MYO3B-AS1, TANGO6, ITIH1, STAU1, PLOD3, TRPC1,
CTNNB1, AL135905.1, CENPT, MIMS2, LINC00216, CYP20A1, ENSG00000214439, ENC1, HGD, MRPL15, AC111149.2, CIP2A, PROZ, CCDC83, PPP1R37, ARHGEF17-AS1, CDC42SE1, NOL8, SUMF2, GPS2, UBE3D, AGFG2, CORO1A, MXI1, SPAG8,
KNG1, MST1, PLOD2, ZNF337, VPS28, HAUS4, NECTIN1, SLC15A2, LINC00667, CCDC12, HERC5, ENSG00000276805, ENSG00000247735, AC010271.2, SLC41A3, PRRC2C, B3GALT6, TAF6, ENSG00000227036, JSRP1, SRP72, ABCF2, DESI2, RBM34, AC068831.6,
ABL2, UBE2L3, CEP120, TLE3, AC100835.1, LEO1, NUP188, BBS12, ENSG00000282278, AL008718.2, SMYD5, SPRED1, RHOJ, NOVA1-DT, DDX51, RAB32, MAPK6-DT, UBE2Q2P7, STX8, MTCO3P12, AC098934.4, PYCR2, NR2F6, UBXN6, CCDC88C-DT,
SNHG20, DIDO1, PARP1, ENSG00000264668, ST3GAL1, HNRNPK, PSMA1, LINC02499, CEP112, BBS2, PRDX4, STRIP2, ZNF615, ENSG00000260735, AAAS, CALD1, HBEGF, RNF185, ENSG00000261348, SKIC3, MKRN2, ZNHIT6, ABHD14B, AC099343.2, SLC25A5-AS1,
AC108752.1, COL1A1, MVB12B, VRK3, WNT2B, EMC4, PELP1, LHFPL4, ATRN, RPL35, HARS2, SCRIB, RGS2, CYP2E1, ZNF528, SLC1A5, SF3A1, CCDC112, POLR3D, HEY1, PDE2A, POLR2I, STOML1, C12orf75, ITGA7,
GMNN, IMP3, BMP2K, COMMD4, RNU6-323P, ZNF407, CDKL3, AC008738.1, CTSH, ARNT, MGA, SLC7A7, LIN37, AGMAT, ENSG00000180015, CCDC90B, CHN2, CPSF1, TADA1, RNU7-27P, AGPS-DT, DDX60L, SACK1D, COMMD2, ENSG00000259088,
WDR47, PPP1R7, MAPKBP1, AP005203.1, RB1CC1, RHOT2, ADSL, MIR194-2HG, LINC00479, ZNF143, MRPS21, ACTR5, SSR4, ENSG00000198948, GTF2E2, ENSG00000249540, AL031274.1, NOL7, TSLIG3C, TAB1, STRADB, HMGN3-AS1, DNAAF4, KAT7, INO80C,
VOPP1, ENSG00000249898, FHL1P1, PGLS, ZFX, ENSG00000233483, ENSG00000213904, ALDOC, NUTM2A-AS1, POM121C, DLL1, AL590714.1, AC073508.3, GPR19, TTLL4, EIF5A2, RBL1, BOD1L1, IL4R, PLXDC1, TUBB8, VPS16, ENSG00000224321, AGO2, RPP25L,
P2RX4, GHITM, LOC102724159, ENSG00000273249, ARHGAP23, CFB, TRIAP1, AC063962.1, MOSPD1, DNAJB11, AMACR, TRIM21, TSSK3, CHRM1-AS1, ELOB, BCRP2, TMEM39A, RNU7-1, CCDC88A, EEIG1, EME2, SYP, BCL2L2, ORMDL3, SP140L,
IKZF4, LINC01484, CFAP263, ANAPC2, ZNF84-DT, EPM2A, TSC2, OGFR-AS1, LOC102724023, LZTS3, MED4, ENSG00000258186, KDM8, LINC02482, MIGA2, SERTAD3-AS1, ZNF326, STAT3, NIT1, SLC39A11, DGAT2-DT, C19orf73, AKAIN1, AANAT, KLRG1,
RPAP3, SYNDIG1L, EFCAB7, PHF20, ENSG00000280331, AC100791.1, GLG1, NDUFA12, ENSG00000178882, SECISBP2, H1-9P, SCAF8, ENSG00000254929, ENSG00000267475, MYC, RNASET2, CROCCP2, ENSG00000233396, SH3GL1, GTPBP3, DHDH, CBLC, ADGRL1, ENSG00000273189, GGCTP1,
KLHL8, SF3B5, BBX, GNL2, RHOC, FN1, DHX16, UMPS, LINC03011, SAPCD2, ZNF420, TMEM263, DNAJA2, ADH6, SAP30L-AS1, JUP, PAQR4, PKD1L2, ENSG00000228175, ZNF562, RPS5, ENSG00000255073, SERTAD3, KIF4A, CNPY4,
ZNF703, GATAD2B, ENSG00000203761, AC016405.2, PALLD, SLC12A4, VPS37D, ENSG00000279140, RBAK-RBAKDN, TXNL1, H4C11, PPT1, DHX35, DERL2, BPTF, DUSP4, CCDC86, POC5, ZNF84, SLC35F6, RANBP3, ASPSCR1, EEF2, ID3, PNPLA6,
ENSG00000280530, PKM, KIAA0753, KIF9, ZNF441, RUNDC3B, TMCO4, FCGRT, ENSG00000111850, LOC124904613, DIPK1A, RPL24, ALDH9A1, CCDC117, SNX12, ZNF425, CCDC157, ANKRD11, DRAP1, ENSG00000274760, HERC3, NDUFC2, ENSG00000269961, SH3D19, ACAD8

Factor: ZGPAT (zinc finger CCCH-type and G-patch domain containing)
